Organism: Mus musculus
Source: Gene Ontology annotations
Aspect: biological process
Evidence codes: IEA electronic annotation; ISO sequence orthology

Genes annotated directly (1):
- Mme (membrane metallo endopeptidase): involved in, IEA; ISO

GO term: neuropeptide processing
Any protein maturation process achieved by the cleavage of a peptide bond or bonds within a neuropeptide precursor. Processing leads to the attainment of the full functional capacity of the neuropeptide.
Identifier: GO:0061837
Parent terms: is a signaling receptor ligand precursor processing
